Transcription factor: ZNF529 (zinc finger protein 529)
Species: Homo sapiens
Database: ChEA3 tissue library, other lower GI
Content: genes co-expressed with the factor in samples of this tissue

Co-expressed genes (300):
ZFP30 ZNF493 ZNF605 ZNF595 ZNF197 ZNF615 PFN1P2 ZNF816 ZNF675 ZNF141 DENND6A GPR137C ZNF736 ZNF780B ZNF37BP CTD-2245F17.3 TPTE2P2 UBE2Q2P2 PUS7L ZNF525 ALG10B CTDSPL2 CREB1 WRN SCAI
ANGEL2 RP11-255H23.2 NSD3 ANKRD6 ZNF702P FSD2 HYCC2 ZNF470 SCAF11 WDR89 KLRA1P SYT16 BCLAF3 ZNF546 MTAP ZNF680 ZNF37A G2E3 ZNF100 CACNB4 PAPOLG KANSL1L ZNF708 PDE6C MRPL42
C21orf91 DPY19L4 RPS6KB1 CFAP44 RRN3P1 ZNF788P ZNF431 PHIP ZNF721 CCSAP ZNF429 ATXN3 ZNF549 AEBP2 HOOK3 INO80D TMF1 CCT6A3P ZNF107 RAD9B U2SURP NRG4 CBR4 KRABD5 ZNF812P
ZNF254 GGNBP1 TAOK1 GCFC2 ASB4 RP11-366M4.11 ZNF564 TLCD4-RWDD3 ZFYVE16 GPR135 ZNF441 CEP85L REST ZNF43 ZNF699 ROCK1 PIAS2 LMLN ZNF772 ZNF44 APPBP2 RP11-64D22.1 EFCAB7 DNAJB14 MOSMO
ZNF260 MDM2 RBM12B PEX1 ZNF140 OSGEPL1 ZMYM1 EFCAB13 ZNF737 HTRA4 ICE2 THUMPD3 CFAP47 ZNF268 PGGT1B SNX16 ZNF566 ANKRD18EP ARL6 ACVR2B METTL15 GTPBP10 ZNF790 NPAP1 TOGARAM1
VNN3P RP11-1023L17.1 TAF1A MDM4 STX17 ZNF569 ZNF626 ORC2 SMC5 ATOSA CCDC66 IFT70A XX-CR54.1 N4BP2L2 SENP6 ALG10 GTF2H2 RUFY2 SPIN4 ZNF14 CLHC1 THAP9 FIRRM TM4SF18 WHAMMP2
ZNF519 NAA16 RP11-271K11.5 SENP7 SPATA17 MTBP KLHL7 TAS2R20 ZNF717 UTS2B CCDC138 CARF ZNF510 KRIT1 HNRNPU MAP4K5 EPB41L4A IGFL4 LRRC58 ZKSCAN7 FBXO25 SPEF2 SREK1 RP11-814E24.3 TMOD3
ALG1L2 CUL5 ERCC8 ZNF540 CEP290 TAF1B ZBTB37 MTERF1 WDR35 RAB11FIP2 GRIP1 MRE11 ZNF420 ZNF28 ATP5F1AP10 ODF2L ZNF667 SLC39A10 DTWD1 RCAN3 RBAK ANKRD20A19P CPN2 UBE2Q2 GPALPP1
PTBP2 ZNF614 RP5-1021I20.4 CH17-64J14.4 ZNF85 CTD-2311M21.2 LRP8 TEX9 AC007000.10 FXR1 CEP43 FZD3 TRIM13 SLX4IP AACSP1 RUFY3 C2orf69 ZNF253 ZNF714 ZNF573 ZNF137P ZNF571 ZNF256 CHML RAD50
SUV39H2 ZNF678 USP37 NKTR ZNF354C RP11-47I22.4 ZNF813 ADCY10P1 PPM1K DPY19L2P2 ZNF333 CCP110 RAB40A SPATA31G1 RP11-526A4.1 TRIM33 MFAP3L CAPS2 TRNT1 OR11A1 SMURF2 ZNF404 PTPN4 MFAP3 ATRX
PHC3 DYNAP AL596220.1 LDHAL6FP AC026348.1 RFX3 TMEM260 RBM26 ZKSCAN1 TIAL1 PHF20L1 ZNF808 TPH2 BMS1P22 PTPN20 DGKE ZNF286A HDX ZNF709 TEX35 USP6NL ZFP14 PCNX4 LECT2 IFT80
CCNT1 KCNV1 SAMD3 CDH12P2 SLFN12 RNF2 CTB-16J4.1 PLGLB1 AC008914.1 ZNF93 QTMAN ZNF280D CEP83 S100PBP ANKEF1 HSPBAP1 ZNF682 ZNF624 DHX36 LRIG2 ZNF845 BNIP3P26 CCDC91 RORA DPY19L2P1
